CEP70 (Homo sapiens): relations recorded in curated interaction databases

CEP70 interacts with ABT1 (IntAct/BioGRID) [PMID 25416956, 32296183]; AGBL2 (IntAct/BioGRID) [PMID 32296183]; AIRIM (IntAct) [PMID 30886144]; AKAP17A (IntAct/BioGRID) [PMID 25416956, 31515488, 32296183]; AKR7A2 (IntAct) [PMID 31515488]; ARHGEF3 (IntAct/BioGRID) [PMID 25416956, 29892012, 32296183]; ARMCX1 (IntAct/BioGRID) [PMID 32296183]; ATOSB (IntAct/BioGRID) [PMID 25416956, 29892012, 31515488]; ATP5PO (IntAct/BioGRID) [PMID 25416956, 32296183]; ATXN1 (IntAct) [PMID 32814053]; ATXN7 (IntAct/BioGRID) [PMID 21078624]; B2M (IntAct) [PMID 20064372]; BARD1 (IntAct/BioGRID) [PMID 25416956]; BAZ2B (IntAct/BioGRID) [PMID 32296183]; BEX2 (IntAct/BioGRID) [PMID 25416956, 32296183]; BRD1 (IntAct/BioGRID) [PMID 32296183]; BRMS1 (IntAct/BioGRID) [PMID 25416956, 31515488]; BRMS1L (IntAct/BioGRID) [PMID 32296183]; BRPF1 (IntAct/BioGRID) [PMID 32296183]; BYSL (IntAct/BioGRID) [PMID 25416956, 32296183]; C1orf35 (IntAct/BioGRID) [PMID 19060904, 32296183]; C7orf25 (IntAct/BioGRID) [PMID 21900206]; C8orf33 (IntAct/BioGRID) [PMID 21900206, 25416956, 31515488]; CARD9 (IntAct/BioGRID) [PMID 25416956]; CAVIN3 (IntAct/BioGRID) [PMID 32296183].
CEP70 interacts with CBX8 (IntAct/BioGRID) [PMID 32296183]; CCDC187 (BioGRID) [PMID 32296183]; CCDC85B (IntAct/BioGRID/HPRD) [PMID 16189514]; CCHCR1 (IntAct) [PMID 30886144]; CDC37 (IntAct/BioGRID) [PMID 32296183]; CDC73 (IntAct/BioGRID) [PMID 21900206, 25416956, 25910212, 32296183]; CDCA7L (IntAct/BioGRID) [PMID 25416956, 29892012, 32296183]; CDK5RAP2 (IntAct) [PMID 35709258]; CEP135 (BioGRID) [PMID 34079125]; CEP57L1 (IntAct/BioGRID) [PMID 25416956]; CEP63 (IntAct) [PMID 35709258]; CFAP53 (IntAct/BioGRID) [PMID 25416956]; CLPB (IntAct/BioGRID) [PMID 25416956]; COIL (IntAct/BioGRID/HPRD) [PMID 16713569]; CWF19L2 (IntAct/BioGRID) [PMID 30886144, 32296183]; DAXX (IntAct/BioGRID) [PMID 32296183]; DAZAP2 (IntAct/BioGRID) [PMID 21900206]; DDX39A (BioGRID) [PMID 32393512]; DDX41 (IntAct/BioGRID) [PMID 25416956]; DDX6 (IntAct/BioGRID) [PMID 25416956, 32296183]; DISC1 (IntAct) [PMID 31413325]; DMWD (IntAct) [PMID 32814053]; DNAJB11 (IntAct/BioGRID) [PMID 21900206]; DNTTIP2 (IntAct/BioGRID) [PMID 32296183]; DVL3 (IntAct/BioGRID) [PMID 32296183].
CEP70 interacts with DYRK1A (IntAct) [PMID 35914814]; EAF1 (IntAct/BioGRID) [PMID 32296183]; EBNA1BP2 (IntAct/BioGRID) [PMID 32296183]; EIF3D (IntAct/BioGRID) [PMID 32296183]; ELOA (IntAct/BioGRID) [PMID 25416956]; ELOA2 (IntAct/BioGRID/HPRD) [PMID 16189514]; EMD (IntAct/BioGRID) [PMID 25416956, 25910212]; EMP1 (IntAct/BioGRID) [PMID 25416956]; ENKD1 (IntAct/BioGRID/HPRD) [PMID 16189514, 25416956]; ERCC3 (IntAct/BioGRID) [PMID 25416956]; FAM118B (IntAct/BioGRID) [PMID 21900206]; FAM124A (IntAct/BioGRID) [PMID 25416956]; FAM133A (IntAct/BioGRID) [PMID 25416956, 32296183]; FAM13C (IntAct/BioGRID) [PMID 25416956]; FAM161A (IntAct/BioGRID) [PMID 25416956, 32296183]; FAM161B (IntAct/BioGRID) [PMID 32296183]; FAM90A1 (IntAct/BioGRID) [PMID 30886144, 32296183]; GADD45GIP1 (IntAct/BioGRID) [PMID 32296183]; GAS8 (IntAct/BioGRID) [PMID 32296183]; GATAD2B (IntAct/BioGRID) [PMID 25416956]; GCC1 (IntAct/BioGRID) [PMID 25416956, 32296183]; GEM (IntAct/BioGRID) [PMID 32296183]; GLE1 (IntAct) [PMID 32814053]; GLI1 (BioGRID) [PMID 29449694]; GLYCTK (IntAct/BioGRID) [PMID 32296183].
CEP70 interacts with GPATCH2L (IntAct/BioGRID) [PMID 25416956]; GPATCH4 (IntAct/BioGRID) [PMID 25416956, 32296183]; GPX7 (IntAct/BioGRID) [PMID 25416956]; GSE1 (IntAct/BioGRID) [PMID 29892012]; HAUS1 (IntAct/BioGRID) [PMID 25416956, 27107012]; HDAC4 (IntAct/BioGRID) [PMID 32296183]; HDAC6 (IntAct/BioGRID) [PMID 26112604]; HIC2 (IntAct/BioGRID) [PMID 32296183]; HMGB4 (IntAct/BioGRID) [PMID 25416956, 32296183]; HNRNPU (BioGRID) [PMID 23443559]; HOXB5 (IntAct/BioGRID) [PMID 32296183]; HOXC8 (IntAct/BioGRID) [PMID 32296183]; HSPA5 (BioGRID) [PMID 23443559]; HSPD1 (IntAct/BioGRID) [PMID 25416956, 26871637]; HTT (IntAct) [PMID 32814053]; IK (IntAct/BioGRID) [PMID 25416956]; INO80B (IntAct/BioGRID) [PMID 32296183]; INPP5J (IntAct/BioGRID) [PMID 32296183]; IPCEF1 (IntAct/BioGRID) [PMID 32296183]; IQCE (IntAct/BioGRID) [PMID 24722188]; IQUB (IntAct/BioGRID) [PMID 32296183]; ITPKB (IntAct/BioGRID) [PMID 32296183]; KANK2 (IntAct/BioGRID) [PMID 25416956, 32296183]; KANSL1 (IntAct/BioGRID) [PMID 16189514, 25416956]; KAT14 (IntAct/BioGRID) [PMID 32296183].
CEP70 interacts with KAT5 (IntAct/BioGRID) [PMID 30886144, 32296183]; KAT7 (IntAct/BioGRID/HPRD) [PMID 16189514, 31515488]; KDM1A (IntAct/BioGRID) [PMID 23455924]; KIFC3 (IntAct) [PMID 30886144]; KLF11 (IntAct) [PMID 32814053]; KRI1 (IntAct/BioGRID) [PMID 32296183]; KRT31 (IntAct/BioGRID) [PMID 25416956]; LAMTOR5 (IntAct/BioGRID) [PMID 25416956, 32296183]; LATS1 (BioGRID) [PMID 35941108]; LCOR (IntAct/BioGRID) [PMID 32296183]; LENG1 (IntAct/BioGRID) [PMID 25416956, 31515488, 32296183]; LENG8 (IntAct/BioGRID) [PMID 25416956]; LIN37 (IntAct/BioGRID) [PMID 25416956]; LNX1 (IntAct/BioGRID) [PMID 32296183]; MAB21L2 (IntAct/BioGRID) [PMID 32296183]; MAGOH (IntAct/BioGRID) [PMID 32296183]; MAU2 (BioGRID) [PMID 31010829]; MBD3 (IntAct/BioGRID) [PMID 32296183]; MCM10 (IntAct/BioGRID/HPRD) [PMID 16189514]; MCRS1 (IntAct/BioGRID) [PMID 32296183]; MEST (IntAct/BioGRID) [PMID 21900206]; METTL17 (IntAct/BioGRID) [PMID 25416956, 26871637, 29892012]; MFAP1 (IntAct/BioGRID) [PMID 25416956, 32296183]; MKRN3 (IntAct/BioGRID) [PMID 32296183]; MRPL44 (IntAct/BioGRID) [PMID 21900206].
CEP70 interacts with NEBL (IntAct/BioGRID) [PMID 32296183]; NFX1 (BioGRID) [PMID 31059266]; NIPSNAP3A (IntAct/BioGRID) [PMID 25416956]; NKAP (IntAct/BioGRID/HPRD) [PMID 16189514]; NKAPD1 (IntAct/BioGRID) [PMID 25416956, 32296183]; NOL12 (IntAct/BioGRID) [PMID 25416956, 31515488]; NOP2 (IntAct/BioGRID) [PMID 25416956]; NOP53 (IntAct/BioGRID) [PMID 32296183]; NOXA1 (IntAct/BioGRID) [PMID 32296183]; NRIP1 (IntAct/BioGRID/HPRD) [PMID 16189514, 19060904, 35914814]; NTAQ1 (IntAct/BioGRID) [PMID 32296183]; NUSAP1 (IntAct/BioGRID) [PMID 25416956]; ODAD4 (IntAct/BioGRID) [PMID 25416956]; PAM16 (IntAct/BioGRID) [PMID 21900206]; PIBF1 (IntAct/BioGRID) [PMID 27107012]; PIMREG (IntAct/BioGRID) [PMID 25416956, 26871637]; PKN1 (IntAct/BioGRID) [PMID 32296183]; PLA2G2A (IntAct/BioGRID) [PMID 21900206]; PPFIA1 (IntAct/BioGRID) [PMID 19060904]; PPIG (IntAct/BioGRID) [PMID 25416956]; PPP1R16B (IntAct/BioGRID) [PMID 25416956]; PPP1R18 (IntAct/BioGRID) [PMID 30886144, 32296183]; PRKRIP1 (IntAct/BioGRID) [PMID 25416956]; PRPF18 (IntAct/BioGRID) [PMID 32296183]; PRPF3 (IntAct/BioGRID) [PMID 32296183].
CEP70 interacts with PRPF31 (IntAct/BioGRID) [PMID 25416956, 25910212, 32296183]; PSMA1 (IntAct/BioGRID) [PMID 25416956, 32296183]; PSORS1C2 (IntAct/BioGRID) [PMID 32296183]; RASSF10 (IntAct/BioGRID) [PMID 32296183]; RBM10 (IntAct/BioGRID) [PMID 26871637, 32296183]; RCOR3 (IntAct/BioGRID/HPRD) [PMID 16189514]; RHPN1 (IntAct/BioGRID) [PMID 21516116, 32296183]; RNF169 (IntAct/BioGRID) [PMID 32296183]; RNF6 (BioGRID) [PMID 26871637]; RPL13 (IntAct/BioGRID) [PMID 25416956]; SCNM1 (IntAct/BioGRID) [PMID 30886144, 32296183]; SEC14L1 (IntAct/BioGRID) [PMID 32296183]; SERPINH1 (IntAct/BioGRID) [PMID 21900206]; SETD5 (IntAct/BioGRID) [PMID 25416956]; SFR1 (IntAct/BioGRID) [PMID 25416956]; SH2D4A (IntAct/BioGRID) [PMID 25416956, 30886144, 32296183]; SIGMAR1 (HPRD) [PMID 16189514]; SLC6A14 (HPRD) [PMID 16189514]; SLU7 (IntAct/BioGRID) [PMID 25416956]; SMARCE1 (IntAct/BioGRID) [PMID 25416956, 32296183]; SNAI1 (BioGRID) [PMID 29331416]; SNRPD2 (IntAct/BioGRID) [PMID 25416956]; SNW1 (IntAct/BioGRID) [PMID 32296183]; SOD2 (IntAct/BioGRID) [PMID 32296183]; SPANXN3 (IntAct/BioGRID) [PMID 32296183].
CEP70 interacts with SPRED1 (IntAct) [PMID 32814053]; SRCAP (IntAct) [PMID 32296183]; SRGN (IntAct/BioGRID) [PMID 21900206]; SSX3 (IntAct/BioGRID) [PMID 25416956]; STAT3 (BioGRID) [PMID 29449694]; STK25 (IntAct/BioGRID) [PMID 25416956]; STMN2 (IntAct/BioGRID) [PMID 21900206]; STXBP1 (IntAct) [PMID 31413325]; SUV39H1 (IntAct/BioGRID) [PMID 25416956]; SUV39H2 (IntAct/BioGRID) [PMID 21900206, 23455924]; SYT17 (IntAct/BioGRID) [PMID 25416956]; SYTL4 (IntAct/BioGRID) [PMID 25416956, 31515488]; SYTL5 (IntAct/BioGRID) [PMID 25416956, 31515488, 32296183]; TAF1D (IntAct/BioGRID) [PMID 21900206, 25416956]; TARDBP (IntAct) [PMID 32814053]; TBC1D22B (IntAct/BioGRID) [PMID 32296183]; TBC1D30 (IntAct/BioGRID) [PMID 32296183]; TCAF1 (IntAct/BioGRID) [PMID 32296183]; TCEANC (IntAct/BioGRID) [PMID 32296183]; TEAD4 (BioGRID) [PMID 25416956, 26871637]; TLE5 (IntAct) [PMID 30886144]; TLK2 (IntAct/BioGRID) [PMID 32296183]; TRAF3IP3 (IntAct/BioGRID) [PMID 32296183]; TRIM29 (IntAct/BioGRID) [PMID 16189514, 25416956, 31515488]; TRIM3 (IntAct/BioGRID) [PMID 32296183].
CEP70 interacts with TRIM42 (IntAct/BioGRID) [PMID 25416956]; TSFM (IntAct/BioGRID) [PMID 25910212, 32296183]; TSGA10IP (IntAct/BioGRID) [PMID 25416956, 31515488, 32296183]; TSHZ3 (IntAct/BioGRID) [PMID 25416956]; TTC14 (IntAct) [PMID 31515488]; TTLL10 (IntAct/BioGRID) [PMID 25416956, 32296183]; TUBA3C (BioGRID) [PMID 23443559]; TXLNB (IntAct/BioGRID) [PMID 25416956, 31515488, 32296183]; TXN2 (IntAct/BioGRID) [PMID 32296183]; USP2 (IntAct/BioGRID) [PMID 32296183]; UTP11 (IntAct/BioGRID) [PMID 25416956]; UTP14A (IntAct/BioGRID/HPRD) [PMID 16189514, 31515488]; UTP14C (IntAct/BioGRID) [PMID 32296183]; UTP25 (IntAct/BioGRID) [PMID 25416956, 29892012, 31515488, 32296183]; UTP3 (IntAct/BioGRID) [PMID 32296183]; VXN (IntAct/BioGRID) [PMID 32296183]; WT1 (IntAct/BioGRID) [PMID 27229929]; YARS1 (IntAct) [PMID 32814053]; YJU2 (IntAct/BioGRID) [PMID 25416956, 32296183]; ZBTB16 (IntAct/BioGRID/HPRD) [PMID 16189514, 32296183]; ZBTB24 (IntAct/BioGRID) [PMID 25416956, 32296183]; ZBTB4 (IntAct/BioGRID) [PMID 32296183]; ZBTB47 (IntAct/BioGRID) [PMID 32296183]; ZBTB48 (IntAct/BioGRID) [PMID 32296183]; ZBTB49 (IntAct/BioGRID) [PMID 25416956, 29892012, 31515488].
CEP70 interacts with ZBTB8A (IntAct/BioGRID) [PMID 16189514]; ZBTB8B (HPRD) [PMID 16189514]; ZCCHC10 (IntAct/BioGRID) [PMID 25416956, 31515488]; ZFC3H1 (IntAct/BioGRID) [PMID 25416956]; ZFHX3 (IntAct/BioGRID) [PMID 32296183]; ZFP1 (IntAct/BioGRID) [PMID 32296183]; ZFP91 (BioGRID) [PMID 32296183]; ZGPAT (IntAct/BioGRID) [PMID 25416956, 26871637, 31515488, 32296183]; ZMAT2 (IntAct) [PMID 30886144]; ZNF136 (IntAct/BioGRID) [PMID 19060904, 25416956]; ZNF140 (IntAct/BioGRID) [PMID 32296183]; ZNF148 (IntAct/BioGRID) [PMID 25416956]; ZNF165 (IntAct/BioGRID) [PMID 32296183]; ZNF169 (IntAct/BioGRID) [PMID 25416956]; ZNF17 (IntAct/BioGRID) [PMID 32296183]; ZNF20 (IntAct/BioGRID) [PMID 32296183]; ZNF202 (IntAct/BioGRID) [PMID 32296183]; ZNF227 (IntAct/BioGRID) [PMID 25416956, 31515488, 32296183]; ZNF239 (IntAct/BioGRID) [PMID 25416956, 32296183]; ZNF250 (IntAct) [PMID 30886144]; ZNF264 (IntAct/BioGRID) [PMID 32296183]; ZNF266 (IntAct/BioGRID) [PMID 25416956, 32296183]; ZNF302 (IntAct/BioGRID) [PMID 25416956, 31515488]; ZNF329 (IntAct/BioGRID) [PMID 25416956, 31515488, 32296183]; ZNF35 (IntAct/BioGRID) [PMID 32296183].
CEP70 interacts with ZNF366 (IntAct/BioGRID) [PMID 25416956, 29892012, 31515488, 32296183]; ZNF408 (IntAct/BioGRID/HPRD) [PMID 16189514, 19060904, 25416956, 32296183]; ZNF410 (IntAct/BioGRID) [PMID 25416956]; ZNF417 (IntAct/BioGRID) [PMID 25416956, 32296183]; ZNF426 (IntAct/BioGRID/HPRD) [PMID 16189514]; ZNF433 (IntAct/BioGRID) [PMID 32296183]; ZNF439 (IntAct/BioGRID) [PMID 25416956]; ZNF490 (IntAct/BioGRID) [PMID 25416956, 31515488, 32296183]; ZNF491 (IntAct/BioGRID) [PMID 32296183]; ZNF555 (IntAct/BioGRID) [PMID 25416956]; ZNF557 (IntAct/BioGRID) [PMID 21516116]; ZNF564 (IntAct) [PMID 30886144]; ZNF572 (IntAct/BioGRID) [PMID 25416956]; ZNF574 (IntAct/BioGRID) [PMID 32296183]; ZNF578 (IntAct/BioGRID) [PMID 25416956, 32296183]; ZNF581 (IntAct) [PMID 30886144]; ZNF587 (IntAct/BioGRID) [PMID 25416956, 32296183]; ZNF599 (IntAct/BioGRID) [PMID 32296183]; ZNF607 (IntAct/BioGRID) [PMID 21516116]; ZNF648 (IntAct/BioGRID) [PMID 32296183]; ZNF669 (IntAct/BioGRID) [PMID 32296183]; ZNF688 (BioGRID) [PMID 26871637]; ZNF696 (IntAct/BioGRID) [PMID 32296183]; ZNF775 (IntAct/BioGRID) [PMID 32296183]; ZNF777 (IntAct/BioGRID) [PMID 32296183].
CEP70 interacts with ZNF785 (IntAct/BioGRID) [PMID 26871637, 32296183]; ZNF835 (IntAct/BioGRID) [PMID 32296183]; ZNF860 (IntAct/BioGRID) [PMID 32296183]; ZSCAN12 (IntAct/BioGRID) [PMID 25416956]; ZSCAN21 (IntAct/BioGRID) [PMID 32296183]; ZSCAN23 (IntAct/BioGRID) [PMID 32296183].